Organism: Homo sapiens
Source: ChEA3 tissue library, liver
Content: genes co-expressed with the factor in samples of this tissue

Co-expressed genes (300):
PCDH9, ENTHD1, FREM3, PRKAR1AP1, FO538757.2, MTRNR2L4, OR2L6P, ATP13A5, OR7E36P, FUNDC2P2, PPBPP1, RP4-801G22.3, DDX11L16, TRBV6-6, CERS3, CAP1P2, ATP13A4, DDX11L10, DAZL, RPL23AP77, NECAP1P1, MEIS1, DDX11L9, PRDX1P1, AC009474.1,
KLRF2, CDH7, CTD-2014B16.1, MORC1, RBM20, SLC9B1P4, RP11-569D9.5, RP4-801G22.2, CFAP206, DNAAF11, RP11-368M16.3, M1AP, NDUFS5P6, C2orf66, DAPP1, SOX11, PLCH1, QRFPR, CETN4P, OR5P1P, AFAP1L2, CCDC175, RP11-341D18.2, GPR55, MTRNR2L1,
ZNF683, SFTPB, SSMEM1, FAM81B, DDX11L1, OR5P3, FBXO40, SLC35D3, RNF212B, DRC7, TLR5, BANK1, MTCO2P6, ST13P16, MTATP6P14, TMC1, RFC3P1, RPL12P45, GLRA4, RP11-332G1.1, ZNF90P2, FAT2, CLIC5, CABP5, HEATR9,
RAP1BP3, RP11-167P22.5, PCDHGB6, MLH3, TRIM40, RP11-776K3.1, TLK1, RP4-569D19.5, RSL24D1P1, HDAC9, MICD, IZUMO3, SHISA2, PCMTD1P3, PPBPP2, ASS1P1, SNN, RP11-744O11.2, SCGB1C1, RP11-76E16.2, DNAH12, RP13-52K8.1, RP11-142C4.4, MMP20, ARPP19,
TASL, RP11-561O4.1, CALHM4, SPANXN4, STOML3, MARK2P11, RPS7P2, PA2G4P1, GSDMA, TRPC6, DYTN, RPS12P31, WARS1P1, TATDN2P1, VN1R10P, CAVIN2, ZBBX, GPR83, CDH20, RORB, DNAH7, SHOC2, C1orf198, RP13-177J6.4, RAB11FIP1,
CPNE4, RSU1, MTPN, SIX3, NEXN, ZNF101P1, MYZAP, RPL35AP12, RP11-510I21.1, HACD4, GSTA6P, RP11-178A10.3, TRBV10-3, PVALB, TP53TG3D, CTD-2193P3.1, EFHC2, GCOM1, ART3, ZNF385D, CTB-31N19.2, RP11-416K24.1, SSBP2, PNOC, RP11-355K23B.1,
LGALSL, ELL2P1, GLYATL1P2, HMGB1P29, CLK3P2, KYNUP1, CD40LG, AC098592.7, SENP5, BEND2, SIRPB3P, RPL22P22, HDAC1P2, PCP2, TNIP3, ZNF185, CCT6A3P, VN1R7P, KIF2A, HNRNPA1P52, RP11-62E14.2, TRPC2, UBE2W, PRAMEF17, H3-5,
WDR87, CFAP161, IFNB1, AP003068.18, ARMC3, AKAP19, WFDC12, RP11-517A5.6, FRMD3, SCGB1C2, DADB-110M10.7, XXBAC-BPG32J3.19, CACUL1, ENKUR, RAB27B, TPT1P4, LMOD3, RRM2P3, LGALS12, MTRNR2L13, PLAAT1, NT5C3AP1, SCFD2, CYP2T1P, AP000860.2,
LEPROT, MTURN, GNG11, DNM3, RP11-553N16.1, E2F6P4, MARCKSL1P2, VN2R3P, OR4A21P, NAP1L1, NDUFAF4P3, H3P44, MRM3P1, H2AC6, LL22NC03-30E12.11, SCLT1, FCRL1, DASS-312M4.10, HPRT1P2, RP11-474C8.3, TRBV12-3, RP11-1180F24.1, AC007906.1, RFX3, TRBV2,
DR1, NMU, RP3-416J7.1, CDKL4, RP11-45J1.1, RP11-215A19.2, PIGHP1, GP1BA, SV2C, CCT6A2P, GUCY1B1, CPAMD8, PCDHGA10, RP11-628J14.1, STON2, FNTB, MED12L, CTD-3214H19.16, SPX, GJD2, ACER2, SLC6A4, SLA2, WHAMMP2, KIF28P,
METTL21EP, RP11-665E10.5, AP000705.8, MOB1A, SBSPON, OR7E31P, CTC-505O3.1, RP11-728L1.1, ENDOD1, GALNTL5, MTRNR2L12, NRGN, LAMB4, PCMTD1, RPLP2P1, BRD7P1, RPL17P19, AC104389.32, RFX4, NPM1P10, TUBB8P4, MAPK10, CTD-3092A11.1, SH3BGRL2, RP11-360K13.2,
GLYATL1P1, MTND2P29, TRAPPC2, GGTA1P, GABRA6, TMEM91, RABGAP1L, RP11-142C4.5, SLC18A2, CTC-830E23.1, GEMIN2P2, TMSB15A, SKAP2, AL356053.1, AC007908.1, PRIMPOL, TRDV1, MAP3K7CL, GRAP2, RP1-217P22.2, PRUNE1, F13A1, RP11-648L3.1, AC006509.7, TMEM40

Transcription factor: TP63 (tumor protein p63)
